microRNA set: negative regulation of phagocytosis
Species: Homo sapiens
Database: miEAA, miRPathDB GO Biological process mature

microRNAs (12):
hsa-miR-1180-3p, hsa-miR-140-5p, hsa-miR-146a-5p, hsa-miR-153-3p, hsa-miR-18a-5p, hsa-miR-200a-3p, hsa-miR-205-5p, hsa-miR-21-5p, hsa-miR-22-3p, hsa-miR-29b-3p, hsa-miR-324-3p, hsa-miR-4509
